Gene set: PMC3534415-1755-8794-5-26-S1.pdf-2-LMX1B LMX1B
Species: Homo sapiens
Database: Enrichr library Rummagene transcription factors
Study: PMC3534415
Set type: gene sets mined from supplementary tables of open-access papers
Resource: https://rummagene.com/

Genes (37):
ATOH1 CARD11 CDKN2A CDX2 CHRNE COL18A1 CYP2E1 DYSF FOXA2 GBX2 GRIN2A HIC1 HOXD10 IRF4 KCNJ3 MAG MAP2K2 MEOX2 NEDD4L NEUROG3 NR2F1 NR2F6 PAX3 PCDHGC5 PDGFA
PPP1CA PTPRF RARB SHH SLC19A1 SLC6A5 SSTR1 ST8SIA1 TFDP1 TFDP3 TPM1 VSX1
